Organism: Mus musculus
Source: MSigDB 2026.2.Mm, GO biological process

Members (199):
Aars1, Abl1, Abraxas1, Acer2, Ankrd1, Atad5, Atf2, Atm, Atr, Atrip, Atrx, Babam1, Babam2, Bard1, Batf, Bcl3, Bid, Blm, Brca1, Brca2, Brcc3, Brcc3dc, Brd4, Brsk1, Cables2,
Casp2, Casp9, Ccar2, Ccnd1, Ccng1, Cd44, Cd74, Cdc14b, Cdc5l, Cdc5lrt8, Cdc5lrt9, Cdk1, Cdk5rap3, Cdkn1a, Cdkn2a, Cep63, Chek1, Chek2, Clock, Clspn, Cops3, Cradd, Creb3l1, Cry1, Csprs,
Cul4a, D7Ertd443e, Ddx5, Dgkz, Donson, Dot1l, Dtl, Dtx3l, Dyrk1a, Dyrk3, E2f1, E2f7, Eef1e1, Eif2ak4, Eme1, Eme2, Ercc6, Etaa1, Fancd2, Fbxo31, Fbxo4, Fem1b, Foxm1, Foxn3, Foxo3,
Foxo4, Fzr1, Gadd45a, Gigyf2, Gnb1l, Grb2, H2ax, Hic1, Hinfp, Hipk2, Hus1, Hus1b, Ier3, Ing4, Ints7, Kat5, Kdm1a, Kmt5a, Lyn, Mad2l2, Map3k20, Map3k7, Mapk14, Mapk3, Marchf7,
Mbd4, Mbtps1, Mbtps2, Mdm2, Mdm4, Mif, Mre11a, Mrnip, Msh2, Muc1, Mus81, Myo6, Nbn, Ndrg1, Ndufs6, Nek1, Nek11, Nop53, Npm1, Parp9, Paxip1, Pcbp4, Pidd1, Pla2r1, Plk1,
Pmaip1, Pml, Ppm1d, Ppp1r10, Ppp2r5c, Prap1, Prkdc, Prpf19, Psmd10, Ptpn11, Pttg1ip, Rad1, Rad17, Rad51, Rad9a, Rad9b, Rbm38, Rbx1, Rfwd3, Rhno1, Rint1, Rnaseh2b, Rnf168, Rnf8, Rpa2,
Rpl26, Rps27l, Rps6ka6, Sde2, Senp2, Sesn2, Sirt1, Slc39a13, Slc39a7, Smyd2, Snai1, Snai2, Sox4, Sp100, Spred1, Spred2, Stk38, Syf2, Taok1, Taok2, Taok3, Tfap4, Ticrr, Timeless, Tipin,
Tiprl, Topbp1, Trex1, Triap1, Trim39, Trp53, Trp53bp1, Tsnax, Tti1, Twist1, Ufl1, Uimc1, Usp10, Usp28, Wac, Wdr76, Wnt1, Xpc, Yap1, Yju2, Zfp385a, Zfp830, Zmpste24, Znhit1

Gene list: GOBP_SIGNAL_TRANSDUCTION_IN_RESPONSE_TO_DNA_DAMAGE
signal transduction in response to DNA damage
Exact source: GO:0042770
